# ER to Golgi transport vesicle membrane

Organism: Xenopus laevis
Source: Gene Ontology annotations
Aspect: cellular component
Evidence codes: IEA electronic annotation

The lipid bilayer surrounding a vesicle transporting substances from the endoplasmic reticulum to the Golgi.

Genes annotated directly: located in, IEA (27):
- sec24d.L (SEC24 homolog D, COPII coat complex component L homeolog)
- scap.L (SREBF chaperone L homeolog)
- sec24c.L (SEC24 homolog C, COPII coat complex component L homeolog)
- sec24a.L (SEC24 homolog A, COPII coat complex component L homeolog)
- sec24d.S (SEC24 homolog D, COPII coat complex component S homeolog)
- srebf1.S (sterol regulatory element binding transcription factor 1 S homeolog)
- sec23b.L (Sec23 homolog B, COPII coat complex component L homeolog)
- vma21.L (VMA21, vacuolar ATPase assembly factor L homeolog)
- sec23a.S (Sec23 homolog A, COPII coat complex component S homeolog)
- srebf2.S (sterol regulatory element binding transcription factor 2 S homeolog)
- tmed7.S (transmembrane p24 trafficking protein 7 S homeolog)
- pef1.S (penta-EF-hand domain containing 1 S homeolog)
- slc30a5.L (solute carrier family 30 (zinc transporter), member 5 L homeolog)
- sec31b.L (SEC31 homolog B, COPII coat complex component L homeolog)
- sec24c.S (SEC24 homolog C, COPII coat complex component S homeolog)
- sec24b.S (SEC24 homolog B, COPII coat complex component S homeolog)
- srebf1.L (sterol regulatory element binding transcription factor 1 L homeolog)
- pef1.L (penta-EF-hand domain containing 1 L homeolog)
- sec24a.S (SEC24 homolog A, COPII coat complex component S homeolog)
- srebf2.L (sterol regulatory element binding transcription factor 2 L homeolog)
- sec24b.L (SEC24 homolog B, COPII coat complex component L homeolog)
- sec31b.S (SEC31 homolog B, COPII coat complex component S homeolog)
- sec23a.L (Sec23 homolog A, COPII coat complex component L homeolog)
- scap.S (SREBF chaperone S homeolog)
- slc30a5.S (solute carrier family 30 (zinc transporter), member 5 S homeolog)
- pdcd6.L (programmed cell death 6 L homeolog)
- tmed7.L (transmembrane p24 trafficking protein 7 L homeolog)

Further genes annotated to more specific terms (1):
klhl12.L

Identifier: GO:0012507
Synonyms: COPII coated vesicle membrane; endoplasmic reticulum to Golgi transport vesicle membrane; endoplasmic reticulum-Golgi transport vesicle membrane; ER to Golgi constitutive secretory pathway transport vesicle membrane; ER-Golgi transport vesicle membrane
Parent terms: is a transport vesicle membrane; is a coated vesicle membrane; part of COPII-coated ER to Golgi transport vesicle
Child terms with annotated genes: COPII vesicle coat (13)
